Gene set: Human Inh L2 PAX6 FREM2
Species: Homo sapiens
Database: Enrichr library Allen Brain Atlas 10x scRNA 2021
Set type: marker genes of a cell type
Resource: https://portal.brain-map.org/

Up-regulated or higher (328):
ABCC1, ABCD2, ABCD3, ACVR1, ACVR2B, AGPAT5, AHSA1, AK3, AK4, AKIP1, AKIRIN2, ANK3, ANKRD18B, ANKRD50, APH1B, ARHGAP6, ARL5A, ARNT, ARRB1, ARRDC3, B3GALNT2, BAIAP2L1, BBS2, BCL2L2-PABPN1, BKGD,
BMP3, BTBD2, BTBD8, C14orf132, CACHD1, CACNA1B, CACNA1D, CALCOCO1, CC2D2A, CCDC148, CCDC32, CCNH, CDC37L1, CDC50A, CDKL3, CDO1, CELF6, CEP97, CEPT1, CHRM3-AS2, CLHC1, CNR1, CNTFR, CNTLN, COCH,
COPB1, CPNE3, CRIPT, CRTAP, CTSF, CXXC4, CYTH1, DCAF17, DCP1A, DCP1B, DDX52, DEAF1, DENND2A, DHRSX, DNAJB4, DNM2, DPY19L3, DPYSL4, DTNBP1, EEF1G, EEPD1, EFNB2, EGLN1, EIF2AK4, EMC1,
ENHO, EPS8, ERO1A, EVA1C, EXD3, EXOG, FAM117B, FAM149A, FLOT2, FLVCR1, FOXG1, FOXG1-AS1, FREM1, GABRG1, GAN, GATAD2A, GEMIN5, GINM1, GNAI3, GOLGA3, GOLPH3, GPR161, GPR176, GRK5, GSG1L,
GTF2IRD1, HACD2, HDAC3, HIF1A, HIPK1, HIPK3, HNRNPM, HS6ST2, HSPA8, HSPBAP1, HTRA1, IDI1, INPP1, INSIG1, IP6K1, IQCK, IRS2, ITGA9-AS1, JAKMIP2-AS1, KANTR, KCNC4, KCNK3, KCNK9, KCNQ1, KNOP1,
KSR1, LAMA5, LBR, LDAH, LGR4, LIFR, LIN52, LINC00472, LINC01359, LINC01470, LINC01551, LMAN1, LOC100128340, LOC100130691, LOC100506136, LOC100506860, LOC101928314, LOC101928451, LOC101929095, LOC101929231, LOC101929356, LOC101929709, LOC101930332, LOC102724668, LOC105369667,
LOC105369942, LOC105370163, LOC105370499, LOC105370583, LOC105370587, LOC105370742, LOC105373216, LOC105373225, LOC105373657, LOC105373738, LOC105373801, LOC105374013, LOC105374584, LOC105375201, LOC105375382, LOC105377537, LOC105377674, LOC105377855, LOC105378246, LOC285074, LOC441204, LPCAT2, LPIN2, LRCH2, LRRC37A2,
LRRC39, LYPLA1, LYPLAL1, MACROH2A2, MAU2, MBIP, METAP1, MFHAS1, MGST2, MIDEAS, MINPP1, MLH3, MRPS25, MTMR6, MTOR, MYLK-AS1, NAA38, NAA60, NADK, NAE1, NBN, NCK1, NCOA3, NCS1, NECAB2,
NRBP2, NRXN2, NSUN6, NUP160, NXPE3, OS9, OTULIN, PBX4, PCBD1, PDCD5, PDLIM5, PELI2, PLS3, PLXNC1, POT1, PPP4R1, PPP5C, PPWD1, PRTFDC1, PSMD8, PTCH2, RAB8B, RASSF3, RAVER2, RBCK1,
RBM11, RBM17, RBM4, RC3H1, RDX, RIMKLB, RNF169, RNF6, RPL23, RPL36, RPL36AL, RPL6, RPLP0, RPS13, RPS19, RPS3A, RPS9, RSBN1L, RTCA, SCML1, SCN7A, SEC14L1, SEC61A2, SEMA4B, SEMA6C,
SENP2, SGCB, SKIC8, SLC17A8, SLC27A1, SLC29A4, SLC35E2A, SLC49A4, SLC7A2, SLC7A8, SNAP25-AS1, SNHG29, SNW1, SNX2, SNX7, SOCS5, SPAG5-AS1, SPAST, SRBD1, SRP14, SRSF1, STAG2, STPG2, STX3, SUGT1,
SVEP1, SYNRG, TACC2, TATDN1, TATDN3, TBC1D30, TBKBP1, TCEA1, TDRD7, TET1, TFB1M, TGFBR3, THAP12, THTPA, TIAL1, TIMP3, TIPARP, TMEM175, TMEM259, TMEM50B, TMOD1, TNRC18, TP53I11, TPM1, TRAF5,
TRIM24, TRPC4AP, UBAP1, UBAP2, UBE2J1, UFM1, USP3, USP49, WDR41, WDTC1, WWP2, XK, YBX1, YJEFN3, YTHDF3, ZBED8L, ZC4H2, ZDHHC15, ZDHHC22, ZNF331, ZNF484, ZNF512, ZNF559-ZNF177, ZNF568, ZNF589,
ZNF618, ZNG1A, ZRSR2

Down-regulated or lower (27):
- ARID5B (AT-rich interaction domain 5B)
- BCL11A (BCL11 transcription factor A)
- CALN1 (calneuron 1)
- CDH10 (cadherin 10)
- CELF2 (CUGBP Elav-like family member 2)
- DLG1 (discs large MAGUK scaffold protein 1)
- ELMOD1 (ELMO domain containing 1)
- EML5 (EMAP like 5)
- EPHA7 (EPH receptor A7)
- GABBR2 (gamma-aminobutyric acid type B receptor subunit 2)
- GAP43 (growth associated protein 43)
- GLCCI1 (glucocorticoid induced 1)
- HCN1 (hyperpolarization activated cyclic nucleotide gated potassium channel 1)
- KCNH7 (potassium voltage-gated channel subfamily H member 7)
- KCNMA1 (potassium calcium-activated channel subfamily M alpha 1)
- MIR181A1HG (MIR181A1 host gene)
- MTUS2 (microtubule associated scaffold protein 2)
- MYRIP (myosin VIIA and Rab interacting protein)
- OSBPL6 (oxysterol binding protein like 6)
- PDE1A (phosphodiesterase 1A)
- PDZRN3 (PDZ domain containing ring finger 3)
- PRKCB (protein kinase C beta)
- RAPGEF5 (Rap guanine nucleotide exchange factor 5)
- SATB1-AS1 (SATB1 antisense RNA 1)
- SLC12A5 (solute carrier family 12 member 5)
- SLC24A2 (solute carrier family 24 member 2)
- SPRED2 (sprouty related EVH1 domain containing 2)
